ZNF776 (zinc finger protein 776)
Homo sapiens, ChEA3 tissue library, adipose

Content: genes co-expressed with the factor in samples of this tissue

Co-expressed genes (300):
TMED8, DMXL1, TOGARAM1, SPG11, PIKFYVE, APPBP2, INTS2, XPO4, TTC21B, PTAR1, TBL1XR1, ATG2B, UBR3, ZNF708, TRAF6, MKLN1, BRWD1, ZNF417, UBE4A, ZNF626, THAP6, KANSL1L, AVL9, LTN1, ZNF235,
USP45, ZNF451, CLASP2, ZNF17, ATE1, TMEM161B, ZNF780B, ZBTB44, KIDINS220, SETX, POLK, ATL3, ITCH, SCAF11, ZNF75D, ZNF841, MIB1, EXOC8, VPS13A, ARFGEF2, ZNF292, PCNX1, LONP2, ZBTB11, DENND4C,
ZNF808, DCP2, PPP6R3, ACAP2, MAP3K2, PIK3C2A, WASHC4, ZNF621, RBAK, CYP2R1, RB1CC1, ERCC6L2, HCFC2, ZBTB24, ZBTB34, DICER1, KDM5A, CCNT1, HEATR5B, DNAJC24, PDS5A, XRN1, ZDBF2, SECISBP2L, DZIP3,
FNIP1, AKAP10, DIS3, BRAF, TUBGCP5, ZNF484, TRIP12, TMEM106B, PTPN4, LMBRD2, ZNF587B, ZNF354C, ZNF81, APLF, RIF1, ARHGAP12, ZNF623, ZNF106, MCM9, UBR5, ZNF197, CACUL1, ZBTB41, MPHOSPH9, DENND1B,
DIP2B, ZNF136, GCFC2, PHACTR2, PGGT1B, HECTD1, CLOCK, DDX6, ZNF644, KDM4C, UBR1, CUL5, PRDM5, USP38, ZNF680, VPS13C, KLHL28, PUS7L, RAB3GAP2, ZFYVE16, FBXO38, ATM, KLHL24, CPD, SCAI,
UBE3A, RELCH, ATF2, CTD-2245F17.3, DDHD1, RP11-632K20.7, ZNF441, NAA25, AL356053.1, SKIC3, VEZT, FOXN2, ZKSCAN8, TASOR, ZNF148, ICE1, BLTP1, ZNF649, N4BP2, ZBTB37, ATAD2B, ARB2A, OTULIN, KRABD2, ZNF780A,
SYDE2, SMAD5, MCPH1, PPM1D, GPATCH2L, AKAP11, SOCS4, PKN2, ZNF555, KIAA0825, FRS2, NPAT, DOCK11, AP1G1, FANCM, SENP6, ZNF12, ZNF549, TRIM23, PPIP5K2, TRPM7, SAMD8, ELK4, MED13, SNTB2,
DNAJB14, MIA3, RBMS3, CEP350, HELZ, DCAF17, PHF20L1, ANGEL2, ARHGAP5, VPS8, BDP1, FBXO28, ANKIB1, MON2, MLH3, UBR2, ZNF141, TAF2, FBXL4, ZC3H11A, APOL6, ABCA1, PIK3CA, FMO5, BTAF1,
GTPBP10, CHD9, ZNF264, REST, LNPEP, CPLANE1, ZNF24, ATF7IP, DNAJC16, MTAP, ZNF542P, TTC3, RLIM, AGTPBP1, UHMK1, ZNF195, BIRC6, ALS2, BTBD8, ZNF615, SGK3, ZNF611, USF3, ANO6, RC3H2,
ZZZ3, ZNF189, SPATA7, XIAP, INVS, MFAP3, LAMA4, PRKD3, ZNF616, SMARCAD1, ZDHHC21, ZMYM5, PCBD2, ZNF280D, SLC26A2, USP47, N4BP2L2, FGD4, HIPK3, RAB33B, G3BP1, ZNF587, VCPIP1, INO80D, PUS10,
CDK13, PGBD2, ZNF107, THUMPD1, ARL5A, CRYBG3, PLEKHM3, SRFBP1, TBC1D12, FNDC3A, ALPK1, SPAST, CCSER2, SLC30A4, TRAPPC11, GAPVD1, AHCTF1, POGK, SLK, MIS18BP1, MBTD1, RNASEL, PEX1, MAN1A2, HERC1,
FHIP2A, FRYL, CMTR2, SLC35A5, PTPDC1, SETD7, ZNF737, TYW5, SLFN12, BRWD3, CLCC1, ZBED6, TOR1AIP2, ZNF736, MTREX, MSH3, SNX14, TNKS, DNAJC13, ZNF41, FAM217B, PHC3, ATP11B, KRIT1, GUF1
